GO term: histidyl-tRNA aminoacylation
Species: Caenorhabditis elegans
Database: Gene Ontology annotations
Description: The process of coupling histidine to histidyl-tRNA, catalyzed by histidyl-tRNA synthetase. The histidyl-tRNA synthetase is a class-II synthetase. The activated amino acid is transferred to the 3''-OH group of a histidine-accetping tRNA.
Identifier: GO:0006427
Parent terms: is a tRNA aminoacylation for protein translation
Aspect: biological process
Evidence codes: IBA biological aspect of ancestor; IEA electronic annotation

Genes annotated directly (1):
- hars-1 (Histidine--tRNA ligase): involved in, IEA; IBA
